# GO0021798 forebrain dorsal ventral pattern formation

Organism: Homo sapiens
Source: miEAA, miRWalk GO mature

microRNAs (6):
hsa-miR-93-5p, hsa-miR-148b-3p, hsa-miR-335-5p, hsa-miR-10b-5p, hsa-let-7f-5p, hsa-miR-1301-3p
